# mammary gland epithelial cell proliferation

Organism: Rattus norvegicus
Source: Gene Ontology annotations
Aspect: biological process
Evidence codes: IEA electronic annotation; ISO sequence orthology; ISS sequence or structural similarity

The multiplication or reproduction of mammary gland epithelial cells, resulting in the expansion of a cell population. Mammary gland epithelial cells make up the covering of surfaces of the mammary gland. The mammary gland is a large compound sebaceous gland that in female mammals is modified to secrete milk.

Genes annotated directly (2):
- Epha2 (Eph receptor A2): involved in, IEA; ISO
- Id2 (inhibitor of DNA binding 2): involved in, ISS; ISO

Genes annotated directly: acts upstream of or within, ISO (8):
- Btrc (beta-transducin repeat containing E3 ubiquitin protein ligase)
- Ccnd1 (cyclin D1)
- Cebpb (CCAAT/enhancer binding protein beta)
- Chuk (component of inhibitor of nuclear factor kappa B kinase complex)
- Mapk1 (mitogen activated protein kinase 1)
- Med1 (mediator complex subunit 1)
- Stat6 (signal transducer and activator of transcription 6)
- Tnfsf11 (TNF superfamily member 11)

Further genes annotated to more specific terms (4):
Areg, Esr1, Tfap2c, Wnt5a

Identifier: GO:0033598
Parent terms: is a epithelial cell proliferation; part of mammary gland epithelium development
Child terms with annotated genes: epithelial cell proliferation involved in mammary gland duct elongation (5)
